# inositol metabolic process (GO:0006020)

Organism: Drosophila melanogaster
Source: FlyEnrichr library GO Biological Process GeneRIF Predicted zscore
Set type: genes predicted for the term from their co-expression with genes already linked to it

Genes (62):
Ada2a, babo, Bruce, CG3632, CG42637, Chc, cher, chico, Csk, Dark, DCP2, Dhc64C, dia, DIP2, disp, Dys, EcR, enok, Ephrin, gig, Gprk2, Hip14, Kdm2, klar, kug,
l(2)gd1, Lrrk, mbc, mib1, mop, mys, Nipped-A, par-1, Pcf11, PlexA, PlexB, Polr2A, Ptp10D, Ptp4E, puc, RasGAP1, RhoGEF2, Rme-8, Rok, scrib, shn, Sik3, sl, Slik, spg,
Src42A, Stat92E, Su(dx), tefu, Ten-m, Tnks, mTor, trio, tud, unc-5, wnd, zfh2
